# lung array, dataset: 22u1

Organism: Homo sapiens
Source: Enrichr library Enrichr Users Contributed Lists 2020
Set type: gene lists contributed by users
Resource: https://maayanlab.cloud/Enrichr

Genes (41):
SYPL2 ATRNL1 GIN1 REC8 ANK1 PRPH CRABP1 NR1D1 TMED7 LY6D TMED7-TICAM2 BMPR2 CDH15 MKKS GDF15 KRT6C COLEC10 ENO2 ALOX12B RRAGD SCGB3A1 ART3 S100A7 SSPN EDN2
SGPP2 S100A7A MSC OSR2 HSPA1A FBXO44 LRAT KRT6B S100A7P3 COLEC11 ALDH1B1 RBP7 WNT2 KRT6A VAT1L MFAP5
